cellular response to nitrosative stress
Nakaseomyces glabratus CBS 138, Gene Ontology annotations

Any process that results in a change in state or activity of a cell (in terms of movement, secretion, enzyme production, gene expression, etc.) as a result of a nitrosative stress stimulus. Nitrosative stress is a state often resulting from exposure to high levels of nitric oxide (NO) or the highly reactive oxidant peroxynitrite, which is produced following interaction of NO with superoxide anions.

Identifier: GO:0071500
Parent terms: is a response to nitrosative stress; is a cellular response to chemical stress
Aspect: biological process
Evidence codes: IEA electronic annotation

Genes annotated directly (1):
- YHB1 (flavohemoglobin): acts upstream of or within, IEA
